# BL2213 (LATS2)

Organism: Homo sapiens
Source: Harmonizome dataset NURSA Protein Complexes
Set type: protein complex
Association: protein-protein complex associations by identification of protein in complex recovered using IP-MS
Measurement: protein complex by immuno-precipitation followed by mass spectrometry

Genes (142):
BEGAIN HSPA8 AZI2 AKAP13 DLST SHMT1 PARP1 RPL31 DNAJA1 EEF1D TRAF5 CLIP1 RPS13 KGD4 ANAPC5 H2AC8 CCT3 EEF1A1 PHF21A MAD1L1 LMNB1 ZBTB9 RPLP0 CLTC HMBOX1
CDC27 SLC47A2 TRIM28 ARHGEF18 HNRNPU TCP1 DMPK DDX3Y MARS1 TUBB LATS1 LMNA CEP131 NES OGDH RPS4Y1 TBC1D4 HSPB1 DOCK6 MAGT1 HMG20B TUBB6 CDC16 MOB1A EEF1G
ACTC1 DOCK8 UBE2N TUBB2A RPLP2 SF3B3 TARDBP MYO1E TOP2A HNRNPK DHX15 ANAPC7 SZT2 HSPA5 EPRS1 PNPT1 RPL10A RPA1 DCD PCBP2 HDAC1 ANAPC1 TUBB4B PLOD3 KDM1A
HSPA1B SEC16A DLD HSPA9 RPA2 LYZ SPAG5 TUBA1C TBK1 U2AF1 SHKBP1 HCFC1 INPPL1 SF3B1 HSPA2 KMT2A TUBA3E CCT8 RARS1 EEF1A2 OGDHL PUF60 ANAPC4 MAP7 RPA3
MIOS RUVBL2 API5 LRCH3 HSPA6 PRDX1 H2BC10 TUBB7P ACTG1 ENO1 ANAPC2 MYL6 NMT2 VIM RPL3 HSP90AB1 PRR4 RPL21 TRRAP SF3A1 HSPD1 ACTG2 SNRPE CCT4 RPL11
CDC23 LATS2 RFWD3 NUMA1 HSPA1L SFPQ SNX9 HNRNPM UBA52 RCOR1 TUBA1B KNSTRN SCYL1 WDR24 HSP90AA1 AIFM1 DOCK7
